Compound: WAY-638934
Species: Homo sapiens
Database: Probes & Drugs

Targets (6):
- KDM4E (lysine demethylase 4E): biochemical pActivity 4.6
- HPGD (15-hydroxyprostaglandin dehydrogenase): biochemical pActivity 4.65
- FFP: biochemical pActivity 4.05
- RAB9A (RAB9A, member RAS oncogene family): biochemical pActivity 5.25
- ALDH1A1 (aldehyde dehydrogenase 1 family member A1): biochemical pActivity 4.45
- RORC (RAR related orphan receptor C): biochemical pActivity 4.95
